GO term: regulation of microtubule polymerization
Species: Sus scrofa
Database: Gene Ontology annotations
Description: Any process that modulates the frequency, rate or extent of microtubule polymerization.
Identifier: GO:0031113
Parent terms: is a regulation of microtubule polymerization or depolymerization; is a regulation of protein polymerization; is a regulation of supramolecular fiber organization
Regulates: regulates microtubule polymerization
Child terms with annotated genes: regulation of microtubule nucleation (8); negative regulation of microtubule polymerization (7); positive regulation of microtubule polymerization (16)
Aspect: biological process
Evidence codes: IEA electronic annotation

Genes annotated directly: involved in, IEA (5):
- MAPRE3 (microtubule associated protein RP/EB family member 3)
- CAMSAP2 (calmodulin regulated spectrin associated protein family member 2)
- ABL1 (ABL proto-oncogene 1, non-receptor tyrosine kinase)
- GBA2 (glucosylceramidase beta 2)
- KIF21A (kinesin family member 21A)

Further genes annotated to more specific terms (24):
AKAP9 ANKRD53 CDK5RAP2 CKAP5 CLIP1 CLIP3 DCTN1 DRG1 EML2 FES GIT1 HSPA1A HSPA1B INPP5J MECP2 NME7 NUMA1 SKA1 SLAIN1 SLAIN2 SNCA STMN2 TBCD TUBB4A
